1-phosphatidylinositol binding
Sus scrofa, Gene Ontology annotations

Binding to a phosphatidylinositol, a glycophospholipid with its sn-glycerol 3-phosphate residue is esterified to the 1-hydroxyl group of 1D-myo-inositol.

Identifier: GO:0005545
Parent terms: is a phospholipid binding
Aspect: molecular function
Evidence codes: IBA biological aspect of ancestor; IEA electronic annotation

Genes annotated directly (4):
- FRMPD2 (FERM and PDZ domain containing 2): enables, IBA; IEA
- EEA1 (early endosome antigen 1): enables, IBA; IEA
- A0A287AA37: enables, IEA; IBA
- SNAP91 (synaptosome associated protein 91): enables, IEA; IBA

Genes annotated directly: enables, IEA (6):
- PICALM (phosphatidylinositol binding clathrin assembly protein)
- SNX10 (sorting nexin 10)
- SNX9 (sorting nexin 9)
- WDFY3 (WD repeat and FYVE domain containing 3)
- ZFYVE16 (zinc finger FYVE-type containing 16)
- ZFYVE9 (zinc finger FYVE-type containing 9)
